Kallikrein-6 (KLK6)
Therapeutic Target Database, literature-reported target

Gene: KLK6
Synonyms: Zyme; Serine protease 9; Serine protease 18; SP59; Protease M; PRSS9; PRSS18; Neurosin; MSP; K6
Class: Peptidase
EC number: EC 3.4.21.-
Function: Shows activity against amyloid precursor protein, myelin basic protein, gelatin, casein and extracellular matrix proteins such as fibronectin, laminin, vitronectin and collagen. Degrades alpha-synuclein and prevents its polymerization, indicating that it may be involved in the pathogenesis of Parkinson disease and other synucleinopathies. May be involved in regulation of axon outgrowth following spinal cord injury. Tumor cells treated with a neutralizing KLK6 antibody migrate less than control cells, suggesting a role in invasion and metastasis. Serine protease which exhibits a preference for Arg over Lys in the substrate P1 position and for Ser or Pro in the P2 position.

Drugs by highest clinical status
Investigative: PMID24900446C5  (inhibitor); Benzamidine (inhibitor)
